# oligopeptidase activity (GO:0070012)

Organism: Homo sapiens
Source: miEAA, GO Annotations indirect mature

microRNAs (1):
- hsa-miR-1301-3p
